Organism: Saccharomyces cerevisiae S288C
Source: Saccharomyces Genome Database phenotype annotations

Genes whose perturbation gives this phenotype (1):
- GDH2 (glutamate dehydrogenase (NAD(+))): null, homozygous diploid, N5-ethyl-L-glutamine is another name for theanine PMID:36643747

Phenotype: resistance to chemicals: decreased (N(5)-ethyl-L-glutamine)
Parent terms: is a resistance to chemicals: decreased
